Organism: Homo sapiens
Source: ChEA3 tissue library, innate immunity
Content: genes co-expressed with the factor in samples of this tissue

Co-expressed genes (300):
CFAP74 GJD2 RP11-111M22.2 MROH7 SLC9A4 PGM5P2 HLA-V PRSS27 AC156455.2 GRAMD4P3 MYLK3 CLDN4 MECOM MINAR2 SAG SLC4A5 AC073065.3 TNR RP11-358L22.2 RP11-814E24.1 HOXB13 SCN2B PPIAL4G STPG1 HNRNPA1P54
PDE10A ZNF280B MC2R MCF2L2 CYP3A5 KSR2 PGBD4 REXO1L1P NAV3 SPINK9 CRPPA H4C15 TBR1 FBXL18 GSTO2 TCF21 RHD CDC27P1 ANKRD30B RP5-994D16.11 RP11-307A17.2 CHST6 ETFBKMT ANXA8L1 GEMIN6
FAM107A SCRG1 RP11-93O17.2 ZBTB8B MED15P9 CA5A OLA1P2 RP11-229P13.2 NOS1 SRRM4 AP002962.1 ZNF527 PIPSL SLC15A1 TRIM73 DNAI4 ZNF595 RP11-749H20.3 EFCAB12 FAM153CP TOGARAM2 GCNT3 CHST12 EXPH5 ZC3H8
SLC24A2 KCNJ6 IRAK1BP1 MYO15A OR9Q1 FAM221A ELAPOR1 SLC18A1 RPS6KA5 LRRC74B GOLGA6L22 POTEC SLC47A2 AC005086.1 RP11-492I2.1 TTLL5 ADAMTSL3 GALNT9 MGAT4C ZNF70 TRIM72 NPFFR1 CDIN1 PCDHB1 AC006509.7
GLB1L3 MAB21L3 AC073551.1 ASB3 KLRD1 MARVELD3 PLA2R1 FGF13 NAALADL2 LDB3 NHERF2 ALG14 DCD KDELR1 RASEF CDH19 KIR3DX1 RP11-578F21.4 RIC8B TRIML2 DEPDC4 IQCF1 ZNF26 EYA1 TFAP4
NRN1 ZNF891 Z97634.3 HYKK ZNF774 TMPRSS4 PLAG1 RP11-24B13.2 COL8A1 METTL21A WTIP CDY1B AC073333.1 CFAP92 NMD3 IGSF9 MANSC1 CFAP107 RP11-310N16.1 SRGAP1 SCYL3 FLRT2 RP11-324H7.1 PCSK7 GYG2P1
HTN1 VWDE GPLD1 FRK SIX3 TMEM212 MRPS16P3 AC008132.13 BTBD9 SULT1B1 ZSCAN22 GOLGA6L2 HERC2P8 EFCAB6 ADAM32 ZNF442 ZIK1P1 TMEM220 USP8 TTC19 RIMS2 GSDMB SLC25A16 SPP2 SPATA17
FAM228B MYCBPAP CPEB1 CTD-2062F14.2 ZNF835 ZNF665 HERC2P5 LIPH EML6 SENP5 TBC1D8B AIPL1 ANKS4B RAD54L2 RP11-350O14.18 PLPP2 KRT26 TMEM78 CNKSR3 AC004386.4 COG8 PCDHA5 OSBPL6 LETM1 FUT2
EEF1A1P31 NEK5 SLC35G5 GTF2IP7 ARID5B CFAP69 LMOD3 WDR31 PKD1L2 FMO3 GDPGP1 CEP41 NEUROD1 KCNE4 MMS22L SPIRE2 LRRC2 TRMT9B CMB9-22P13.1 AGXT2 NAP1L6P EFCAB5 RP11-113I24.1 CTC-431G16.3 CCDC122
SACK1F ZNF829 ACSBG1 COL28A1 PNLIPRP1 U2AF1L4 C4orf36 ABCC9 ZNF493 ZNF268 MS4A2 CCDC169 RP11-566K19.12 RNF152 GUSBP3 SLC6A4 FAM153B GNRHR2 UBE2D4 PRRT2 DIP2C-AS1 ANKS1B SLC35D4 MRPS17P1 AC008914.1
CTD-2521M24.4 DLGAP2 PIWIL3 PRKAR2A XXBAC-BCX105G6.12 WFDC1 ZNF114 SKINT1L MRPS23 TMEM144 SLC13A5 ZBTB8A GRM6 APOBEC3D WDR93 TYRO3 OR4G1P USHBP1 SCLY IYD ZC3H11D MTND2P7 ZNHIT1 HEPACAM FAM120C
CLDN11 SERPINA10 RP5-837O21.8 ZNF19 PNPT1P2 FOLH1 ATAD3C ATP10B FLT3LG AL023875.1 POU2AF1 ZBTB25 GCM1 RP11-154D6.2 RP11-38O23.4 PDE11A ERBB3 RP11-484L7.1 CDKL5 HAS2 PDZD7 ZNF585B FADS6 METTL8 CIBAR1P2

Transcription factor: ZNF66 (zinc finger protein 66)
